# CCNB2

Organism: Homo sapiens
Source: Harmonizome dataset Pathway Commons Protein-Protein Interactions
Set type: interacting protein
Association: protein-protein associations from low-throughput or high-throughput protein-protein interaction data
Measurement: association by data aggregation

cyclin B2. Cyclin B2 is a member of the cyclin family, specifically the B-type cyclins. The B-type cyclins, B1 and B2, associate with p34cdc2 and are essential components of the cell cycle regulatory machinery. B1 and B2 differ in their subcellular localization. Cyclin B1 co-localizes with microtubules, whereas cyclin B2 is primarily associated with the Golgi region. Cyclin B2 also binds to transforming growth factor beta RII and thus cyclin B2/cdc2 may play a key role in transforming growth factor beta-mediated cell cycle control. [provided by RefSeq, Jul 2008] (NCBI Entrez Gene Database, 9133)

Genes (237):
AAAS, AAR2, ACTR3, AHCTF1, AHNAK, ANAPC1, ANAPC2, ANAPC4, ANAPC7, ANXA4, ANXA8, ANXA8L1, ARF4, ATR, AURKA, AURKB, B9D2, BIRC5, BORA, BSG, BUB1, BUB1B, BUB3, CA2, CAPZA2,
CCNA2, CCNB1, CCND1, CCNE1, CCNE2, CCNJ, CCNO, CDC20, CDC23, CDC25A, CDC25B, CDC25C, CDC27, CDCA5, CDCA8, CDK1, CDK17, CDK2, CDK3, CDK5, CDK7, CDKN1A, CDKN1B, CDKN1C, CDT1,
CENPA, CENPE, CENPF, CENPH, CENPI, CENPK, CENPL, CENPM, CENPN, CENPO, CENPP, CENPQ, CENPS, CENPT, CKAP5, CKS1B, CKS2, CLASP1, CLASP2, CLIP1, CORO1C, CPS1, CREBBP, DDX17, DDX5,
DSN1, DYNC1H1, EFTUD2, EIF4A1, EP300, ERCC6L, ESPL1, EZR, FLNA, FOLR1, FOXM1, GDI2, GMNN, GNAI2, GNB1, GNB2, GNB4, GOLGA2, GORASP1, HNRNPA1, HNRNPA1L2, HNRNPD, HNRNPU, HSP90AA1, HSP90AB1,
IDE, INCENP, IQGAP1, ITGB3BP, KIF18A, KIF24, KIF2A, KIF2B, KIF2C, KNL1, KNTC1, MAD1L1, MAD2L1, MAPK15, MAPRE1, MCM2, MIS12, MISP, MNAT1, NCAPD2, NCAPG, NCAPH, NDC80, NDE1, NDEL1,
NEK9, NEXN, NONO, NSL1, NSUN2, NUDC, NUF2, NUP107, NUP133, NUP153, NUP155, NUP160, NUP188, NUP205, NUP210, NUP214, NUP35, NUP37, NUP42, NUP43, NUP50, NUP54, NUP58, NUP62, NUP85,
NUP88, NUP93, NUP98, PAFAH1B1, PALM2AKAP2, PDLIM7, PDS5A, PDS5B, PGK1, PHGDH, PKM, PKMYT1, PLK1, PMF1, POM121, PPIA, PPL, PPP1CA, PPP1CC, PPP1R12A, PPP2CA, PPP2CB, PPP2R1A, PPP2R1B, PPP2R5A,
PPP2R5B, PPP2R5C, PPP2R5D, PPP2R5E, PRPF8, RAB1A, RAB1B, RAD21, RAE1, RANBP2, RANGAP1, RBL1, RBL2, RCC2, RPS27, SCML2, SEC13, SEH1L, SEPTIN9, SERPINB5, SGO1, SGO2, SKA1, SKA2, SKP1,
SKP2, SMC1A, SMC2, SMC3, SMC4, SNRNP200, SNRNP40, SPC24, SPC25, SPDL1, SPECC1, SPRR2A, SPRR2B, SPRR2E, SPTBN2, SSBP1, STAG1, STAG2, SVIL, TAOK1, TCOF1, TGFBR2, TJP1, TMOD3, TPR,
TRIM29, TSPYL2, TYMP, UBC, USO1, USP3, WAPL, WEE1, XPO1, ZW10, ZWILCH, ZWINT

Link: http://www.ncbi.nlm.nih.gov/gene/9133
